# uterus development (GO:0060065)

Organism: Mus musculus
Source: miEAA, GO Annotations indirect mature

microRNAs (53):
mmu-let-7a-5p mmu-let-7b-5p mmu-miR-1192 mmu-miR-122-5p mmu-miR-125b-1-3p mmu-miR-126a-3p mmu-miR-133b-3p mmu-miR-141-3p mmu-miR-145a-5p mmu-miR-146a-5p mmu-miR-146b-5p mmu-miR-149-5p mmu-miR-15a-5p mmu-miR-181a-5p mmu-miR-1894-5p mmu-miR-199a-5p mmu-miR-1a-3p mmu-miR-200a-3p mmu-miR-2136 mmu-miR-216a-5p mmu-miR-23a-3p mmu-miR-23b-3p mmu-miR-24-3p mmu-miR-26a-5p mmu-miR-27b-3p
mmu-miR-30e-5p mmu-miR-31-5p mmu-miR-324-3p mmu-miR-335-3p mmu-miR-344d-3p mmu-miR-344e-3p mmu-miR-369-3p mmu-miR-374b-5p mmu-miR-410-3p mmu-miR-448-3p mmu-miR-465a-3p mmu-miR-465b-3p mmu-miR-465c-3p mmu-miR-466d-5p mmu-miR-466i-5p mmu-miR-466k mmu-miR-466l-5p mmu-miR-495-3p mmu-miR-503-5p mmu-miR-511-3p mmu-miR-664-3p mmu-miR-669h-3p mmu-miR-669i mmu-miR-669j mmu-miR-669k-3p
mmu-miR-675-3p mmu-miR-705 mmu-miR-758-3p
